Organism: Homo sapiens
Source: Gene Ontology annotations
Aspect: cellular component
Evidence codes: IBA biological aspect of ancestor; IDA direct assay; IEA electronic annotation; IMP mutant phenotype; IPI physical interaction; NAS non-traceable author statement

Genes annotated directly (2):
- TERT (telomerase reverse transcriptase): part of, IMP PMID:11313459; IDA PMID:16507993; IDA PMID:17940095; IDA PMID:18082603; 6 more
- Homo sapiens (human) Vertebrate telomerase RNA (ENSG00000277925.1): part of, IEA

Complexes and other annotated entities (4):
- non-protein coding lnc-ACTRT3-2:3: part of, IEA
- telomerase RNA component: part of, IEA
- non-protein coding lnc-ACTRT3-2:1: part of, IEA
- non-protein coding lnc-ACTRT3-2:5: part of, IEA

GO term: telomerase catalytic core complex
The minimal catalytic core of telomerase is a ribonucleoprotein complex composed of a catalytic reverse transcriptase subunit and an RNA subunit that provides the template for telomeric DNA addition.
Identifier: GO:0000333
Parent terms: is a telomerase holoenzyme complex; is a transferase complex, transferring phosphorus-containing groups
